ARTN (Homo sapiens): relations recorded in curated interaction databases

ARTN interacts with GFRA3 (IntAct/DIP/BioGRID) [PMID 9883723, 16765900]; TESK2 (HPRD) [PMID 9883723].
ARTN is in a complex with GFRA3 (CORUM) [PMID 9883723]; RET (CORUM) [PMID 9883723].